Organism: Gallus gallus
Source: Gene Ontology annotations
Aspect: molecular function
Evidence codes: IBA biological aspect of ancestor; IEA electronic annotation

Genes annotated directly (2):
- PCCB: enables, IEA; IBA
- PCCA: enables, IEA; IBA

GO term: propionyl-CoA carboxylase activity
Catalysis of the reaction: ATP + propanoyl-CoA + HCO3- = ADP + phosphate + (S)-methylmalonyl-CoA.
Identifier: GO:0004658
Parent terms: is a CoA carboxylase activity
